Organism: Schizosaccharomyces pombe
Source: PomBase single-locus phenotype annotations

Genes whose perturbation gives this phenotype (2):
- atf1 (Atf-CREB family transcription factor Atf1): atf1- (unknown, Not assayed or wild type, transcript expression level) PMID:18820678
- rst2 (DNA-binding transcription factor, glucose starvation sensing, Rst2): rst2- (unknown, Not assayed or wild type, transcript expression level) PMID:18820678

Phenotype: RNA absent from cell during cellular response to glucose starvation
A cell phenotype observed in the vegetative growth phase of the life cycle in which the amount of RNA measured in a cell is too low to detect during a cellular response to glucose starvation. Total RNA or a specific RNA may be affected.
Identifier: FYPO:0008156
Parent terms: is a RNA absent from cell during vegetative growth
